# voltage-gated sodium channel activity

Organism: Bos taurus
Source: Gene Ontology annotations
Aspect: molecular function
Evidence codes: IBA biological aspect of ancestor; IEA electronic annotation

Enables the transmembrane transfer of a sodium ion by a voltage-gated channel. A voltage-gated channel is a channel whose open state is dependent on the voltage across the membrane in which it is embedded.

Genes annotated directly (1):
- PKD2 (polycystin 2, transient receptor potential cation channel): enables, IBA

Genes annotated directly: enables, IEA (12):
- HCN2 (hyperpolarization activated cyclic nucleotide gated potassium and sodium channel 2)
- SCN10A (sodium voltage-gated channel alpha subunit 10)
- SCN9A (sodium voltage-gated channel alpha subunit 9)
- TMEM43 (transmembrane protein 43)
- HCN3 (hyperpolarization activated cyclic nucleotide gated potassium channel 3)
- TPCN1 (two pore segment channel 1)
- NALCN (sodium leak channel, non-selective)
- HCN4 (hyperpolarization activated cyclic nucleotide gated potassium channel 4)
- SCN4B (sodium voltage-gated channel beta subunit 4)
- SCN8A (sodium voltage-gated channel alpha subunit 8)
- SCN7A (sodium voltage-gated channel alpha subunit 7)
- HCN1 (hyperpolarization activated cyclic nucleotide gated potassium channel 1)

Genes annotated directly: enables, IEA; IBA (5):
- SCN11A (sodium voltage-gated channel alpha subunit 11)
- SCN1A (sodium voltage-gated channel alpha subunit 1)
- SCN2A (sodium voltage-gated channel alpha subunit 2)
- SCN4A (sodium voltage-gated channel alpha subunit 4)
- SCN5A (sodium voltage-gated channel alpha subunit 5)

Further genes annotated to more specific terms (2):
SCN2B, SCN3B

Identifier: GO:0005248
Synonyms: voltage gated sodium channel activity; voltage-dependent sodium channel activity; voltage-gated sodium ion channel activity; voltage-sensitive sodium channel
Parent terms: is a sodium channel activity
Child terms with annotated genes: voltage-gated sodium channel activity involved in cardiac muscle cell action potential (5)
